Organism: Gallus gallus
Source: Gene Ontology annotations
Aspect: cellular component
Evidence codes: IEA electronic annotation

Genes annotated directly (2):
- NELL1 (neural EGFL like 1): located in, IEA
- CRELD1 (cysteine rich with EGF like domains 1): located in, IEA

Further genes annotated to more specific terms (13):
- A0A8V0ZAN4
- LAMA1 (laminin subunit alpha 1)
- LAMA2 (laminin subunit alpha 2)
- LAMA3 (laminin subunit alpha 3)
- LAMA4 (laminin subunit alpha 4)
- LAMA5 (laminin subunit alpha 5)
- LAMB1 (laminin subunit beta 1)
- LAMB2 (laminin, beta 2 (laminin S))
- LAMB4 (laminin subunit beta 4)
- LAMC1 (laminin subunit gamma 1)
- LOC101748153 (laminin subunit beta-2-like)
- NTN4 (netrin 4)
- NTN4L (netrin-4-like)

GO term: non-collagenous component of basement membrane
The non-collagenous compartment of the solid phase in basement membrane ECM, including glycoproteins like laminins or nidogens.
Identifier: GO:0140144
Parent terms: is a external encapsulating structure; part of solid phase of basement membrane
Child terms with annotated genes: laminin network (13)
